Organism: Homo sapiens
Source: LncTarD

Positively regulated targets (2):
- GLI1 (GLI family zinc finger 1): Osteosarcoma, ceRNA(miR-516b-5p), cell proliferation(+);cell metastasis(+); PMID 33837611
- MYC (MYC proto-oncogene, bHLH transcription factor): Non-small cell lung cancer, ceRNA(miR-199a-5p), cell proliferation(+); PMID 31488218

Regulator (lncRNA or gene): LINC01123 (long independently transcribed non-coding RNA 1123)
